Set: Abnormal Skin Coloration (MP:0011239)
Species: Mus musculus
Database: Enrichr library KOMP2 Mouse Phenotypes 2022
Set type: genes associated with a phenotype
Resource: https://www.mousephenotype.org/

Genes (77):
Mmp15, Agap1, Gpr25, Il12rb1, Ubxn7, Btbd16, Lamtor5, Axin2, Ppara, Nek10, Chrna5, Psca, Pak6, Tarbp1, Kyat1, Pfdn5, Myh10, Tek, Sbk1, Cox5b, Tbccd1, Spred1, Gstm4, Mmp11, Wbp1l,
Enkur, Kif2c, Dact2, Ash2l, Zfp91, Itsn1, Afg2a, Casp14, Fmnl3, Frmd4b, Eif4enif1, Jtb, Lrrc51, Qsox1, Anapc13, Gpr173, Trib1, Ddx39a, Ndufs7, Mgrn1, Ldlrad1, Hibadh, Smarcb1, Abhd8, Itgb8,
Susd1, Inpp5a, S1pr3, Mogs, Gdpd5, Dnah1, Irx6, Galntl5, Ccnt2, Gjb3, Igfbp7, Nanos2, Cilp, Anapc15, Eml2, Gys1, Rps19bp1, Nlrp2, Zscan21, Lrrfip1, Msmb, Slc44a1, Cox7c, Atp13a3, Flywch1,
Aph1a, Foxj3
